protein K29-linked ubiquitination
Saccharomyces cerevisiae S288C, Gene Ontology annotations

A protein ubiquitination process in which a polymer of ubiquitin, formed by linkages between lysine residues at position 29 of the ubiquitin monomers, is added to a protein. K29-linked ubiquitination targets the substrate protein for degradation.

Identifier: GO:0035519
Synonyms: protein K29-linked polyubiquitination
Parent terms: is a protein polyubiquitination
Aspect: biological process
Evidence codes: IDA direct assay

Genes annotated directly (1):
- UFD4 (putative ubiquitin-protein ligase UFD4): involved in, IDA PMID:28165462
